Compounds and their targets, DrugCentral
Organism: Bos taurus

desoximetasone: Progesterone receptor (PGR; pKi 7.959; transcription factor)
dexamethasone: Progesterone receptor (PGR; pKi 5.517; transcription factor)
dexamethasone palmitate: Progesterone receptor (PGR; pIC50 4.63; transcription factor)
dexamethasone phosphate: Progesterone receptor (PGR; pKi 5.52; transcription factor)
dexamethasone valerate: Progesterone receptor (PGR; pIC50 4.63; transcription factor)
dexmedetomidine: Alpha-1A adrenergic receptor (ADRA1A; pEC50 6.42; gpcr)
dexniguldipine: Alpha-1A adrenergic receptor (ADRA1A; pKi 9.42; gpcr)
diazepam: GABA-A receptor; anion channel (GABRA1|GABRB1|GABRA2|GABRA3|GABRA4|GABRG2; pKi 8; ion channel)
dichlorphenamide: Carbonic anhydrase 4 (CA4; pKi 6.42; enzyme)
diclofenac: Prostaglandin G/H synthase 1 (PTGS1; pIC50 8.52; enzyme)
diethylstilbestrol: Progesterone receptor (PGR; pKi 6.214; transcription factor)
diflorasone diacetate: Progesterone receptor (PGR; pKi 7.824; transcription factor)
dinoprost: Prostaglandin F2-alpha receptor (PTGFR; pKi 6.89; gpcr)
dithranol: 5-lipoxygenase (Q9BEG3; pIC50 4.43; enzyme)
doconexent: Prostaglandin G/H synthase 1 (PTGS1; pIC50 4.82; enzyme)
donepezil: Acetylcholinesterase (ACHE; pKi 8.54; enzyme)
dopamine: D(1A) dopamine receptor (DRD1; pKi 8.15; gpcr)
dopamine: D(2) dopamine receptor (DRD2; pKi 8.74; gpcr)
dopamine: Dopamine receptor (DRD2|DRD1; pIC50 8.43; gpcr)
dorzolamide: Carbonic anhydrase 4 (CA4; pKi 7.37; enzyme)
doxorubicin: Ribonuclease pancreatic (RNASE1; pIC50 4.6; enzyme)
econazole: Progesterone receptor (PGR; pKi 5.875; transcription factor)
edrophonium: Acetylcholinesterase (ACHE; pKi 6.7; enzyme)
eicosapentaenoic acid: Prostaglandin G/H synthase 1 (PTGS1; pIC50 4.89; enzyme)
epalrestat: Aldose reductase (AKR1B1; pIC50 6.77; enzyme)
estradiol: Progesterone receptor (PGR; pKi 5.372; transcription factor)
estradiol benzoate: Progesterone receptor (PGR; pKi 5.902; transcription factor)
estrone: Progesterone receptor (PGR; pKi 5.678; transcription factor)
ethinylestradiol: Progesterone receptor (PGR; pKi 6.857; transcription factor)
ethisterone: Progesterone receptor (PGR; pKi 8.111; transcription factor)
ethoxzolamide: Carbonic anhydrase 3 (CA3; pKi 5.02; enzyme)
ethoxzolamide: Carbonic anhydrase 4 (CA4; pKi 7.89; enzyme)
ethylestrenol: Progesterone receptor (PGR; pKi 7.585; transcription factor)
etynodiol: Progesterone receptor (PGR; pKi 7.678; transcription factor)
febuxostat: Xanthine dehydrogenase/oxidase (XDH; pIC50 8.52; enzyme)
fendiline: Calmodulin (CALM; pKd 6.3; cytosolic other)
fendiline: Extracellular calcium-sensing receptor (CASR; positive allosteric modulator; pEC50 4.921; gpcr)
fenoldopam: D(2) dopamine receptor (DRD2; pKi 6.1; gpcr)
fenoprofen: Cyclooxygenase (PTGS1|PTGS2; pIC50 4.01; enzyme)
fludroxycortide: Progesterone receptor (PGR; pKi 7.658; transcription factor)
